RNH1 (Homo sapiens): relations recorded in curated interaction databases

RNH1 interacts with ACACA (BioGRID) [PMID 35831314]; ACE2 (BioGRID) [PMID 36057605]; ADRM1 (BioGRID) [PMID 35831314]; ADSS2 (BioGRID) [PMID 22939629, 27684187]; AHCY (IntAct) [PMID 28877994]; AIM2 (IntAct/BioGRID) [PMID 25665578]; ALYREF (IntAct/BioGRID) [PMID 27173435]; ANG (BIND/IntAct/BioGRID/HPRD) [PMID 2742853, 9311977, 10413501, 25193113, 28514442, 33961781]; ATP5F1A (IntAct) [PMID 21276451]; ATXN1 (IntAct/BioGRID) [PMID 25959826]; BRD1 (BioGRID) [PMID 31753913]; BRD4 (BioGRID) [PMID 32416067]; CAD (BioGRID) [PMID 35831314]; CCAR2 (BioGRID) [PMID 35831314]; CCNF (BioGRID) [PMID 33729478, 36114006]; CDC20 (IntAct/BioGRID) [PMID 26496610, 33961781]; CDC73 (BioGRID) [PMID 27462432]; CEP19 (IntAct/BioGRID) [PMID 26638075]; CFTR (IntAct/BioGRID) [PMID 26618866, 31324722, 36012204]; CGAS (BioGRID) [PMID 30471916]; CLTC (BioGRID) [PMID 35831314]; COL1A1 (BioGRID) [PMID 22939629]; COPS5 (IntAct) [PMID 21145461]; CPSF6 (BioGRID) [PMID 35831314]; CTTN (IntAct) [PMID 28877994].
RNH1 interacts with CUL3 (BioGRID) [PMID 35563538]; DDRGK1 (BioGRID) [PMID 32807901]; DDX3Y (BioGRID) [PMID 33961781]; DSTN (BioGRID) [PMID 22939629]; DUSP11 (BioGRID) [PMID 33961781]; E2F1 (IntAct) [PMID 34591642]; EGLN3 (BioGRID) [PMID 26972000]; EIF4G1 (BioGRID) [PMID 35831314]; EP300 (BioGRID) [PMID 30110629]; ERO1A (BioGRID) [PMID 22863883]; ESR1 (BioGRID) [PMID 23403292]; ESR2 (BioGRID) [PMID 29509190]; EZH2 (BioGRID) [PMID 36517590]; FAS (BioGRID) [PMID 34917906]; FBXL12 (BioGRID) [PMID 26124079]; FBXO43 (BioGRID) [PMID 34645483]; FBXO46 (BioGRID) [PMID 33961781]; FN1 (IntAct/BioGRID) [PMID 19738201]; FNDC3A (BioGRID) [PMID 32963011]; FOXA1 (BioGRID) [PMID 27926873]; G3BP1 (BioGRID) [PMID 26777405]; G3BP2 (IntAct/BioGRID) [PMID 19615732]; GOLGA4 (BioGRID) [PMID 35831314]; GSPT1 (BioGRID) [PMID 35831314]; HAT1 (BioGRID) [PMID 35831314].
RNH1 interacts with HNRNPF (BioGRID) [PMID 35831314]; HOXA4 (BioGRID) [PMID 33961781]; HOXA5 (BioGRID) [PMID 33961781]; HOXA6 (BioGRID) [PMID 33961781]; HOXB4 (BioGRID) [PMID 33961781]; HOXB6 (BioGRID) [PMID 33961781]; HOXB9 (BioGRID) [PMID 33961781]; HOXC4 (BioGRID) [PMID 33961781]; HOXC6 (BioGRID) [PMID 33961781]; HSD17B10 (BioGRID) [PMID 35831314]; HSPA5 (BioGRID) [PMID 35831314]; HSPA9 (IntAct) [PMID 21276451]; HSPH1 (BioGRID) [PMID 35831314]; IFI16 (IntAct/BioGRID) [PMID 25665578]; ILKAP (BioGRID) [PMID 33961781]; IMMP1L (IntAct/BioGRID) [PMID 31617661]; IMMP2L (IntAct/BioGRID) [PMID 31617661]; IQCB1 (IntAct/BioGRID) [PMID 21565611]; JUN (IntAct) [PMID 25609649]; KDM4C (BioGRID) [PMID 33558705]; KIF23 (BioGRID) [PMID 33961781]; KIF4A (BioGRID) [PMID 35831314]; KIF5B (BioGRID) [PMID 35831314]; KLC1 (BioGRID) [PMID 35831314]; LARP1 (BioGRID) [PMID 35831314].
RNH1 interacts with LMO7 (IntAct/BioGRID) [PMID 26496610]; LRBA (BioGRID) [PMID 35831314]; LRPPRC (BioGRID) [PMID 35831314]; LRRK2 (IntAct) [PMID 31046837]; LSM2 (BioGRID) [PMID 22863883]; MAP4K4 (IntAct/BioGRID) [PMID 26496610]; MAPT (IntAct) [PMID 35063084]; MCM2 (BioGRID) [PMID 25963833]; METTL14 (BioGRID) [PMID 36597993]; MRM2 (BioGRID) [PMID 33961781]; MYC (IntAct/BioGRID) [PMID 17314511, 29467282]; MYH9 (BioGRID) [PMID 35831314]; MYL12A (BioGRID) [PMID 35831314]; MYO10 (BioGRID) [PMID 36861887]; NAPA (IntAct) [PMID 28877994]; NAPG (IntAct) [PMID 28877994]; NCAPG (BioGRID) [PMID 35831314]; NDN (IntAct/BioGRID) [PMID 32529326]; NFE2L2 (IntAct) [PMID 34591642]; NHLRC2 (BioGRID) [PMID 30397336]; NPC1 (BioGRID) [PMID 33144569]; NPM1 (BioGRID) [PMID 23402259]; NR2C2 (BioGRID) [PMID 30463901]; NRBP1 (BioGRID) [PMID 35831314]; NTRK1 (BioGRID) [PMID 25921289].
RNH1 interacts with NUPR1 (BioGRID) [PMID 32780723]; OGT (BioGRID) [PMID 32994395]; OMA1 (IntAct/BioGRID) [PMID 31617661]; P2RY6 (IntAct/BioGRID) [PMID 30833792]; PARL (IntAct/BioGRID) [PMID 31617661]; PARP1 (IntAct/BioGRID) [PMID 21276451, 35013556]; PCBP3 (BioGRID) [PMID 33961781]; PDLIM5 (BioGRID) [PMID 35831314]; PHGDH (IntAct) [PMID 28877994]; PLEKHA7 (IntAct) [PMID 28877994]; POLA2 (BioGRID) [PMID 35831314]; POLD1 (BioGRID) [PMID 27684187]; PPFIA1 (BioGRID) [PMID 35831314]; PPP2CB (BioGRID) [PMID 35831314]; PPP2R1A (BioGRID) [PMID 35831314]; PPP2R2A (BioGRID) [PMID 35831314]; PPP4R3A (BioGRID) [PMID 35831314]; PRDX1 (BioGRID) [PMID 22939629]; PRKAR2A (BioGRID) [PMID 35831314]; PRKCI (BioGRID) [PMID 35831314]; PRKCZ (BioGRID) [PMID 29491746]; PRKN (BioGRID) [PMID 32929329, 35256949, 35509820, 35987950]; PRMT1 (BioGRID) [PMID 34728620]; PRPF3 (IntAct/BioGRID) [PMID 27173435]; PRPF4 (IntAct/BioGRID) [PMID 27173435, 35831314].
RNH1 interacts with PRR12 (BioGRID) [PMID 22939629]; PSMA1 (BioGRID) [PMID 35831314]; PSMA6 (BioGRID) [PMID 35831314]; PSMB7 (BioGRID) [PMID 35831314]; PSMC1 (BioGRID) [PMID 35831314]; PSMC2 (BioGRID) [PMID 35831314]; PSMC3 (BioGRID) [PMID 35831314]; PSMC5 (BioGRID) [PMID 35831314]; PSMC6 (BioGRID) [PMID 35831314]; PSMD1 (BioGRID) [PMID 35831314]; PSMD11 (BioGRID) [PMID 35831314]; PSMD12 (BioGRID) [PMID 35831314]; PSMD13 (BioGRID) [PMID 35831314]; PSMD14 (BioGRID) [PMID 35530310]; PSMD2 (IntAct/BioGRID) [PMID 26496610, 35831314]; PSMD6 (BioGRID) [PMID 35831314]; PTGES3 (BioGRID) [PMID 22863883]; PURA (BioGRID) [PMID 35831314]; PYHIN1 (IntAct/BioGRID) [PMID 25665578]; RAB1B (BioGRID) [PMID 22863883]; RARA (BioGRID) [PMID 23402259]; RBM23 (BioGRID) [PMID 33961781]; RBX1 (BioGRID) [PMID 30349055]; RECQL4 (BioGRID) [PMID 29229926, 33961781]; RNASE1 (IntAct/BioGRID/HPRD) [PMID 11342552, 17350650, 26264872, 28514442, 29997244, 32814053 and 1 more].
RNH1 interacts with RNASE2 (BIND/IntAct) [PMID 15755456]; RNASE3 (IntAct/BioGRID) [PMID 28514442, 33961781]; RNASE4 (BioGRID) [PMID 33961781]; RNASE7 (IntAct/BioGRID) [PMID 26186194, 28514442, 33961781]; RPAP3 (BioGRID) [PMID 35831314]; RPL11 (BioGRID) [PMID 33961781]; RPL17 (BioGRID) [PMID 33961781]; RPN1 (IntAct) [PMID 28877994]; RPRD1B (IntAct) [PMID 28877994]; RPS10 (BioGRID) [PMID 35831314]; RPS27A (BioGRID) [PMID 33961781]; RPSA (IntAct) [PMID 28877994]; RPUSD4 (BioGRID) [PMID 33961781]; RRBP1 (IntAct) [PMID 28877994]; RSPRY1 (IntAct) [PMID 28877994]; RUFY1 (BioGRID) [PMID 36282215]; RUVBL2 (BioGRID) [PMID 35831314]; S100A2 (BioGRID) [PMID 35831314]; SAFB (IntAct) [PMID 28877994]; SDC4 (IntAct) [PMID 28877994]; SDCBP (IntAct/BioGRID) [PMID 25416956, 29892012, 31515488, 32296183]; SEC13 (IntAct) [PMID 28877994]; SEC23A (IntAct) [PMID 28877994]; SEC23B (IntAct) [PMID 28877994]; SEC24C (IntAct) [PMID 28877994].
RNH1 interacts with SEC61B (BioGRID) [PMID 35271311]; SEH1L (IntAct) [PMID 28877994]; SEMA7A (IntAct) [PMID 28877994]; SEPHS1 (IntAct) [PMID 28877994]; SEPTIN2 (IntAct) [PMID 28877994]; SEPTIN7 (IntAct) [PMID 28877994]; SERPINH1 (IntAct) [PMID 28877994]; SET (IntAct) [PMID 28877994]; SETD1A (IntAct) [PMID 28877994]; SETD2 (BioGRID) [PMID 33961781]; SF1 (IntAct) [PMID 28877994]; SFN (BioGRID) [PMID 35831314]; SFPQ (IntAct) [PMID 28877994]; SGF29 (IntAct) [PMID 28877994]; SGTA (IntAct) [PMID 28877994]; SH3GL1 (IntAct) [PMID 28877994]; SH3GLB2 (BioGRID) [PMID 35831314]; SH3KBP1 (IntAct) [PMID 28877994]; SHKBP1 (IntAct) [PMID 28877994]; SIPA1L3 (IntAct) [PMID 28877994]; SIRT7 (BioGRID) [PMID 22586326]; SLBP (IntAct) [PMID 28877994]; SLC25A1 (BioGRID) [PMID 27684187]; SLC25A13 (IntAct) [PMID 21276451]; SLC25A5 (IntAct) [PMID 21276451].
RNH1 interacts with SLX4 (IntAct) [PMID 19596235]; SLX4IP (BioGRID) [PMID 19596235]; SMC2 (BioGRID) [PMID 35831314]; SMC4 (BioGRID) [PMID 35831314]; SMN1 (IntAct) [PMID 28877994]; SMN2 (IntAct) [PMID 28877994]; SMS (BioGRID) [PMID 35831314]; SMTN (IntAct) [PMID 28877994]; SNAI1 (BioGRID) [PMID 29331416]; SNRNP70 (IntAct/BioGRID) [PMID 28877994, 35831314]; SNW1 (IntAct) [PMID 28877994]; SNX9 (IntAct) [PMID 28877994]; SORBS1 (IntAct) [PMID 28877994]; SORBS2 (IntAct) [PMID 28877994]; SOX2 (BioGRID) [PMID 23667531, 34732716]; SP110 (IntAct/BioGRID) [PMID 24981860]; SPAG9 (BioGRID) [PMID 35831314]; SPINT1 (IntAct) [PMID 28877994]; SPTAN1 (IntAct) [PMID 28877994]; SPTBN1 (IntAct) [PMID 28877994]; SQSTM1 (IntAct) [PMID 28877994]; SRC (IntAct) [PMID 28877994]; SRRM2 (IntAct) [PMID 28877994]; SRRT (IntAct) [PMID 28877994]; SSR1 (IntAct) [PMID 28877994].
RNH1 interacts with ST13 (BioGRID) [PMID 35831314]; STIP1 (BioGRID) [PMID 33239621]; STOML2 (IntAct) [PMID 28877994]; STON2 (IntAct) [PMID 28877994]; TAGLN (IntAct) [PMID 32774160]; TBCD (BioGRID) [PMID 35831314]; TGM2 (BioGRID) [PMID 35831314]; THAP11 (BioGRID) [PMID 33961781]; THOC5 (BioGRID) [PMID 35831314]; TIFAB (IntAct) [PMID 32101751]; TLR9 (BioGRID) [PMID 30277474]; TNFAIP3 (BioGRID) [PMID 19615732]; TNIP3 (IntAct) [PMID 19615732]; TPM3 (BioGRID) [PMID 35831314]; TRIM14 (BioGRID) [PMID 29053956]; TRIM28 (BioGRID) [PMID 29955894]; TRIM37 (BioGRID) [PMID 33194618]; TRIM67 (BioGRID) [PMID 36215168]; TUFM (IntAct) [PMID 21276451]; U2AF2 (BioGRID) [PMID 35831314]; UBA52 (BioGRID) [PMID 33961781]; UBB (BioGRID) [PMID 33961781]; UBC (BioGRID) [PMID 33961781]; UBQLN2 (BioGRID) [PMID 22939629]; UFL1 (BioGRID) [PMID 32807901].
RNH1 interacts with UQCRB (IntAct/BioGRID) [PMID 30021884]; UQCRC2 (IntAct) [PMID 21276451]; USP32P2 (BioGRID) [PMID 19615732]; VCP (BioGRID) [PMID 35562734]; VIM (BioGRID) [PMID 35831314]; WFS1 (IntAct) [PMID 32814053]; WWOX (BioGRID) [PMID 30619736]; YWHAB (BioGRID) [PMID 35831314]; YWHAG (BioGRID) [PMID 35831314]; YWHAQ (BioGRID) [PMID 35831314]; ZEB1 (BioGRID) [PMID 34462429]; ZNF282 (BioGRID) [PMID 33961781]; ZNF444 (BioGRID) [PMID 33961781]; ZNF638 (BioGRID) [PMID 35831314]; ZNF696 (BioGRID) [PMID 33961781]; ZRANB1 (BioGRID) [PMID 35944360].
RNH1 is in a complex with ANG (CORUM) [PMID 3470787].